# Kidney Function- Proximal Convoluted Tubule

Organism: Mus musculus
Source: SMPDB, Enrichment Map gene sets
Note: members projected from human orthologs

Genes (16):
Slc7a5, Slc38a4, Slc6a20a, Slc9a1, Ca1, Slc7a7, Slc1a1, Slc7a9, Slc3a2, Slc4a4, Slc7a6, Slc7a8, Slc22a6, Slc3a1, Slc22a2, Aqp1

Identifier: SMP0121001
